Organism: Homo sapiens
Source: ChEA3 tissue library, liver
Content: genes co-expressed with the factor in samples of this tissue

Co-expressed genes (300):
ZNF484, KLHL11, RAB39B, ZSCAN12, GNG2, RP11-134E15.2, RASA2, ACTR3, SPTY2D1, USP28, RP11-705C15.2, TAF1B, RC3H2, PPP3CC, MFAP3, AC084219.2, GPR65, MAPK1, TRAPPC10, PRDM4, ARF6, ZNF573, PLCL2, TRGV8, ACAP2,
SLC71A2, PTPN4, CDC14A, MCMBP, ACTR2, JAK1, INPP4A, SPTLC1, KLHL28, ZCCHC7, RECQL, AL109923.1, CAB39, EDRF1, ZBTB1, STK4, ZNF845, RLF, HAUS6, UBXN7, DENND6A, STXBP5, G2E3, RASGRP1, DNAJB14,
RIC1, STRN, SLC7A5P1, LCP1, EFL1P1, S1PR5, SMARCA5, SLFN12, FCRL6, PARP4, WDFY1, ZNF235, ERCC6L2, AC013264.1, KLRG1, LRIF1, ETS1, PTPN22, NEK1, PRKCH, RASA1, SH2D1B, STK10, ARHGEF3, APOBEC3G,
SLK, TRGC1, ZNF286A, TRPV2, CD247, ADCY7, RAC2, GNPTAB, KLRD1, MTND4P15, PMAIP1, SNX19P2, TMF1, FCRL3, ZDHHC20, CBFB, R3HCC1L, INPP5D, ZNF184, OBI1, FYN, NKG7, EXOC5, DPP8, SAMD8,
LSM11, ATM, AKAP10, NCR1, CST7, CTD-2331H12.8, GZMA, FSD1, KDM5A, SMU1, BZW1P2, ITPRIPL1, CARD11, SAP30, SYTL3, CCND3, G3BP2, CDK5R1, TRGV7, PTPRC, ZNF317, AGTPBP1, EFL1, CUL5, ZNF555,
KLRF1, RUNX2, RAB11FIP2, CD53, TOP2B, TRAF3IP3, FBXO33, KLRK1, CYRIB, LAX1, TRIP12, APC, PVRIG, RP11-173G21.1, BUB3, TBX21, PTGER4, ZNF45, ADAM17, ZNF225, CTSW, BTBD1, MCPH1, PDSS1P1, RAB8B,
AP3B1, CTDSPL2, HOPX, RASSF5, PTPN7, APBA2, TRBJ1-5, LNPK, MCTP2, MYL6BP1, ZNF569, PRF1, ACTR8, IKZF1, SASH3, RAB23, RP11-613C6.4, TOGARAM1, TRGJ1, TRGJ2, LINGO2, NCR3, SOCS4, USP25, CLASP2,
KLHL9, CSNK1A1, WDR82P2, GALC, TMEM67, BCORP1, RSBN1, ZNF227, PTP4A2, VN1R83P, PDCL, ZNF420, FBXO34, ATL3, KIAA1143, PPP1R12A, LNPEP, CCL4, IL18RAP, VIRMA, RBM15, ITK, PTPRCAP, ZNF79, KRT2,
ATP11B, TNKS2, GZMM, MYLIP, SLC4A7, SLC30A6, ITGB2, ADAM10, APAF1, MED27, TOX, TRDC, PHF20, RP4-742C19.12, DOCK10, KB-1396H2.2, RPL23AP23, CREB1, ARL4C, IL2RB, PDS5B, KIR2DL4, RNF6, TLK2, RALGAPA1P1,
KRABD5, ZNF627, ESYT2, STK17B, ZNF708, PARP8, API5, NPAT, HNRNPK, RUNX3, TRIM37, RP11-277P12.6, ZNF430, IL27RA, SLAMF6, TMOD3, SNTB2, KIR2DS5, ZNF85, WRN, RASSF1, RP11-23J18.1, TDP1, HSH2D, AL513412.1,
CD38, RPL7P9, TRGV10, RP11-182I10.2, TATDN2P2, NCOA1, YPEL1, PLEKHA8, FGFBP2, TMIGD2, ZNF28, FCMR, NIN, PCNX4, TCEA1P4, CORO1A, RPS6KB1, DDX5, ZFP91, TXK, NUP133, ZNF625, TRIM39-RPP21, IQGAP1, SNX13,
SLC15A4, SLFN5, CEBPZ, GS1-114I9.3, TRIM23, USP37, PDCD6IP, PRKD3, RP11-89K11.1, GPATCH8, ZNF543, KIR3DL2, PTPN9, CYLD, DDX6, HIPK1, GNLY, KIR2DS1, MTMR9, ZFR, BTG1, GPR68, ZNF800, OPA1, AP4E1

Transcription factor: ZNF699 (zinc finger protein 699)
